Organism: Macaca mulatta
Source: Gene Ontology annotations
Aspect: molecular function
Evidence codes: IBA biological aspect of ancestor; IEA electronic annotation; ISS sequence or structural similarity

Genes annotated directly (3):
- OAS1: enables, IEA; ISS; IBA
- OAS2: enables, IBA; IEA
- OAS3: enables, IEA; IBA

GO term: 2'-5'-oligoadenylate synthetase activity
Catalysis of the reaction: ATP = pppA(2'p5'A)n oligomers. This reaction requires the binding of double-stranded RNA.
Identifier: GO:0001730
Synonyms: (2-5')oligo(A) synthetase activity; 2'-5' oligoadenylate synthetase activity; 2-5A synthetase activity; oligo-2',5'-adenylate synthetase activity
Parent terms: is a adenylyltransferase activity
